# actin filament

Organism: Canis lupus familiaris
Source: Gene Ontology annotations
Aspect: cellular component
Evidence codes: IBA biological aspect of ancestor; IEA electronic annotation

A filamentous structure formed of a two-stranded helical polymer of the protein actin and associated proteins. Actin filaments are a major component of the contractile apparatus of skeletal muscle and the microfilaments of the cytoskeleton of eukaryotic cells. The filaments, comprising polymerized globular actin molecules, appear as flexible structures with a diameter of 5-9 nm. They are organized into a variety of linear bundles, two-dimensional networks, and three dimensional gels. In the cytoskeleton they are most highly concentrated in the cortex of the cell just beneath the plasma membrane.

Genes annotated directly (8):
- AIF1 (allograft inflammatory factor 1): colocalizes with, IBA; IEA | located in, IEA
- CD2AP (CD2 associated protein): is active in, IEA
- COBL (cordon-bleu WH2 repeat protein): colocalizes with, IBA; IEA | located in, IEA
- COTL1 (coactosin like F-actin binding protein 1): colocalizes with, IBA | located in, IEA
- CTTN (cortactin): colocalizes with, IBA; IEA | located in, IEA
- GAS2L2 (growth arrest specific 2 like 2): colocalizes with, IEA | located in, IEA
- HCLS1 (hematopoietic cell-specific Lyn substrate 1): colocalizes with, IBA | located in, IEA
- KEAP1 (kelch like ECH associated protein 1): part of, IEA

Genes annotated directly: located in, IEA (29):
- WIPF1 (WAS/WASL interacting protein family member 1)
- MARK2 (microtubule affinity regulating kinase 2)
- MYO1B (myosin IB)
- AVIL (advillin)
- TMOD1 (tropomodulin 1)
- LMOD2 (leiomodin 2)
- PSTPIP2 (proline-serine-threonine phosphatase interacting protein 2)
- PSTPIP1 (proline-serine-threonine phosphatase interacting protein 1)
- LIMA1 (LIM domain and actin binding 1)
- FMN1 (formin 1)
- EZR (ezrin)
- GJB6 (gap junction protein beta 6)
- SH2B2 (SH2B adaptor protein 2)
- LUZP1 (leucine zipper protein 1)
- AMOT (angiomotin)
- AIF1L (allograft inflammatory factor 1 like)
- VPS11 (VPS11 core subunit of CORVET and HOPS complexes)
- MISP (mitotic spindle positioning)
- WAS (WASP actin nucleation promoting factor)
- GAS2L3 (growth arrest specific 2 like 3)
- GAS2 (growth arrest specific 2)
- DBNL (drebrin like)
- GAS2L1 (growth arrest specific 2 like 1)
- LCP1 (lymphocyte cytosolic protein 1)
- DMTN (dematin actin binding protein)
- PLS3 (plastin 3)
- TWF1 (twinfilin actin binding protein 1)
- APC2 (APC regulator of WNT signaling pathway 2)
- WHRN (whirlin)

Genes annotated directly: colocalizes with, IEA (4):
RAC2, ANXA1, HCK, TSC1

Genes annotated directly: is active in, IBA (11):
A0A8I3NNI1, ACTA1, ACTBL2, ACTG1, ACTL8, AFAP1, CORO1C, CORO2A, CORO2B, FHDC1, TPM2

Genes annotated directly: is active in, IBA | located in, IEA (9):
CORO1A, DIAPH1, DIAPH2, DIAPH3, MYO9A, MYO9B, PLS1, POF1B, TWF2

Further genes annotated to more specific terms (18):
- A0A8I3QB47
- CARMIL1 (capping protein regulator and myosin 1 linker 1)
- DBN1 (drebrin 1)
- JAM3 (junctional adhesion molecule 3)
- KPTN (kaptin, actin binding protein)
- LDB3 (LIM domain binding 3)
- MYO18B (myosin XVIIIB)
- MYO1A (myosin IA)
- MYO3A (myosin IIIA)
- NCKAP1 (NCK associated protein 1)
- PDLIM1 (PDZ and LIM domain 1)
- PDLIM2 (PDZ and LIM domain 2)
- PDLIM3 (PDZ and LIM domain 3)
- PDLIM4 (PDZ and LIM domain 4)
- PDLIM5 (PDZ and LIM domain 5)
- RAC3 (Rac family small GTPase 3)
- SPECC1 (sperm antigen with calponin homology and coiled-coil domains 1)
- SPECC1L (sperm antigen with calponin homology and coiled-coil domains 1 like)

Identifier: GO:0005884
Synonyms: microfilament
Parent terms: is a polymeric cytoskeletal fiber; part of actin cytoskeleton
Child terms with annotated genes: filamentous actin (20)
